# dynactin complex (GO:0005869)

Organism: Caenorhabditis elegans
Source: WormEnrichr library GO Cellular Component AutoRIF
Set type: genes linked to the term through PubMed papers that mention both

Genes (31):
- dlg-1 (Disks large homolog 1)
- dnc-1 (Dynactin subunit 1;Dynein associated protein domain-containing protein)
- dnc-2 (putative dynactin subunit 2)
- dnc-3 (DyNactin Complex component)
- dnc-5 (Dynactin subunit 5)
- dnc-6 (Dynactin subunit 6)
- dylt-1 (DYnein Light chain (Tctex type))
- dyrb-1 (Dynein light chain roadblock)
- F46C5.9 (WD_REPEATS_REGION domain-containing protein)
- gpr-1 (G-protein regulator 1)
- hal-3 (uncharacterized protein)
- let-99 (Protein let-99)
- lin-5 (Spindle apparatus protein lin-5)
- mes-1 (Protein mes-1)
- npp-1 (Nucleoporin Nup54 alpha-helical domain-containing protein)
- npp-11 (Nsp1_C domain-containing protein)
- npp-13 (Nuclear pore protein)
- npp-3 (Nuclear Pore complex Protein)
- npp-4 (Nucleoporin p58/p45)
- nud-1 (Nuclear migration protein nudC)
- par-3 (PDZ domain-containing protein;Partitioning defective protein 3)
- par-6 (Partitioning defective protein 6)
- rab-5 (small monomeric GTPase)
- snb-1 (Synaptobrevin-1)
- spd-3 (Spindle defective protein 3)
- src-1 (Tyrosine protein-kinase src-1)
- unc-104 (Kinesin-like protein unc-104)
- unc-116 (Kinesin heavy chain)
- unc-16 (JNK-interacting protein)
- unc-76 (MitMem_reg domain-containing protein;UNC-76)
- ykt-6 (synaptobrevin family protein)
